# mitochondrial ATP-gated potassium channel activity

Organism: Macaca mulatta
Source: Gene Ontology annotations
Aspect: molecular function
Evidence codes: IEA electronic annotation

Enables the ATP-dependent diffusion of a potassium ion across the mitochondrial inner membrane.

Genes annotated directly (1):
- CCDC51 (coiled-coil domain containing 51): enables, IEA

Identifier: GO:0062156
Synonyms: mitochondrial potassium channel activity; mitoK-ATP activity
Parent terms: is a potassium channel activity; is a ATP-gated ion channel activity; is a ligand-gated monoatomic cation channel activity
